Organism: Bos taurus
Source: Gene Ontology annotations
Aspect: cellular component
Evidence codes: IEA electronic annotation

Genes annotated directly (1):
- SIRT6 (sirtuin 6): located in, IEA

GO term: chromosome, subtelomeric region
A region of the chromosome, adjacent to the telomere (on the centromeric side) that contains repetitive DNA and sometimes genes. This region is usually heterochromatin.
Identifier: GO:0099115
Synonyms: subtelomere
Parent terms: is a chromosome, telomeric region
